microRNA set: Carcinoma, Gastric
Species: Homo sapiens
Database: miEAA, HMDD precursor

microRNAs (96):
hsa-mir-145, hsa-mir-187, hsa-mir-133b, hsa-mir-148a, hsa-mir-331, hsa-mir-31, hsa-mir-32, hsa-mir-21, hsa-mir-27b, hsa-mir-383, hsa-mir-378a, hsa-mir-190b, hsa-mir-1284, hsa-mir-136, hsa-mir-143, hsa-mir-107, hsa-mir-200a, hsa-mir-34a, hsa-mir-222, hsa-mir-152, hsa-mir-630, hsa-mir-20a, hsa-mir-526b, hsa-let-7a-5p, hsa-mir-203a,
hsa-mir-939, hsa-mir-29c, hsa-mir-100, hsa-mir-34b, hsa-mir-494, hsa-mir-1914, hsa-mir-1292, hsa-mir-134, hsa-mir-34c, hsa-mir-1228, hsa-mir-499a, hsa-mir-495, hsa-mir-638, hsa-mir-200b, hsa-mir-646, hsa-mir-647, hsa-mir-524, hsa-mir-126, hsa-mir-508, hsa-mir-19a, hsa-mir-10b, hsa-mir-520e, hsa-mir-186, hsa-mir-328, hsa-mir-451a,
hsa-mir-155, hsa-mir-23b, hsa-mir-221, hsa-mir-1297, hsa-mir-137, hsa-mir-224, hsa-mir-628, hsa-mir-30a, hsa-mir-223, hsa-mir-18a, hsa-mir-17, hsa-mir-375, hsa-mir-200c, hsa-mir-449a, hsa-mir-125a, hsa-mir-141, hsa-mir-106b, hsa-mir-938, hsa-mir-490, hsa-mir-204, hsa-mir-423, hsa-mir-1296, hsa-mir-93, hsa-mir-144, hsa-mir-429,
hsa-mir-4496, hsa-mir-29a, hsa-mir-483, hsa-mir-206, hsa-mir-363, hsa-mir-520d, hsa-mir-320a, hsa-mir-340, hsa-mir-335, hsa-mir-181a-2, hsa-mir-574, hsa-mir-532, hsa-mir-185, hsa-mir-22, hsa-mir-370, hsa-mir-3178, hsa-mir-449c, hsa-mir-502, hsa-mir-339, hsa-mir-520b, hsa-mir-509-1
